# PD224666

Organism: Homo sapiens
Source: Probes & Drugs

Targets (4):
- ADORA1 (adenosine A1 receptor): covalent; biochemical pActivity 8.17
- ADORA2A (adenosine A2a receptor): biochemical pActivity 7.42
- ADORA2B (adenosine A2b receptor): biochemical pActivity 7.1
- ADORA3 (adenosine A3 receptor): biochemical pActivity 8.38
